GO term: trehalose biosynthetic process
Species: Saccharomyces cerevisiae S288C
Database: Gene Ontology annotations
Description: The chemical reactions and pathways resulting in the formation of trehalose, a disaccharide that consists of two molecules of glucose and is isomeric with sucrose.
Identifier: GO:0005992
Synonyms: mycose biosynthesis; mycose biosynthetic process; mykose biosynthesis; mykose biosynthetic process; trehalose anabolism; trehalose biosynthesis
Parent terms: is a trehalose metabolic process; is a disaccharide biosynthetic process
Aspect: biological process
Evidence codes: IBA biological aspect of ancestor; IDA direct assay; IEA electronic annotation; IGI genetic interaction; IMP mutant phenotype; NAS non-traceable author statement; RCA reviewed computational analysis

Genes annotated directly (7):
- PGM1 (phosphoglucomutase PGM1): involved in, IGI with PGM2 PMID:9252577; IEA
- PGM2 (phosphoglucomutase PGM2): involved in, IGI with PGM1 PMID:9252577; IEA
- TPS1 (alpha,alpha-trehalose-phosphate synthase (UDP-forming) TPS1): involved in, IDA PMID:1425702; IMP PMID:1425702; NAS PMID:9837904; IEA; 2 more
- TPS2 (trehalose-phosphatase TPS2): involved in, IMP PMID:8203161; IMP PMID:8444170; NAS PMID:9837904; IEA; 2 more
- TPS3 (trehalose 6-phosphate synthase/phosphatase complex subunit): involved in, IMP PMID:9837904; NAS PMID:9837904; IEA; IBA
- TSL1 (trehalose 6-phosphate synthase/phosphatase complex subunit): involved in, IMP PMID:9837904; NAS PMID:9837904; IEA; IBA
- UGP1 (UTP glucose-1-phosphate uridylyltransferase): involved in, IGI with PGM1 PMID:9252577; IGI with PGM2 PMID:9252577; IEA

Complexes and other annotated entities (2):
- Trehalose-6-phosphate synthase/phosphatase complex, tps3 variant: involved in, NAS PMID:9837904
- Trehalose-6-phosphate synthase/phosphatase complex, tsl1 variant: involved in, NAS PMID:9837904
